Organism: Mus musculus
Source: MSigDB 2026.2.Mm, GO biological process

Members (23):
- Nudt16 (nudix hydrolase 16)
- Dck (deoxycytidine kinase)
- Adk (adenosine kinase)
- Nt5c1a (5'-nucleotidase, cytosolic IA)
- Nt5c2 (5'-nucleotidase, cytosolic II)
- Nudt18 (nudix hydrolase 18)
- Urad (ureidoimidazoline (2-oxo-4-hydroxy-4-carboxy-5) decarboxylase)
- Tk2 (thymidine kinase 2, mitochondrial)
- Ada (adenosine deaminase)
- Dnph1 (2'-deoxynucleoside 5'-phosphate N-hydrolase 1)
- Xdh (xanthine dehydrogenase)
- Pnp (purine-nucleoside phosphorylase)
- Nt5c (5',3'-nucleotidase, cytosolic)
- Oga (O-GlcNAcase)
- Urah (urate (5-hydroxyiso-) hydrolase)
- Nudt15 (nudix hydrolase 15)
- Ak3 (adenylate kinase 3)
- Dguok (deoxyguanosine kinase)
- Gda (guanine deaminase)
- Uox (urate oxidase)
- Nt5m (5',3'-nucleotidase, mitochondrial)
- Guk1 (guanylate kinase 1)
- Samhd1 (SAM domain and HD domain, 1)

Set: GOBP_PURINE_DEOXYRIBONUCLEOTIDE_METABOLIC_PROCESS
purine deoxyribonucleotide metabolic process
Exact source: GO:0009151
